Organism: Homo sapiens
Source: Enrichr library Cancer Cell Line Encyclopedia
Set type: genes highly expressed in a cancer cell line relative to other lines
Resource: https://portals.broadinstitute.org/ccle/home

Genes (218):
ACSS1, ADGRG3, ADPGK, AFG1L, AGPAT4-IT1, AIF1, ANKRD13D, ANKRD55, ANO7, AP5B1, APOL4, ARL11, ATAD5, ATF6B, ATP8B4, AZU1, BCLAF1, BLTP2, BPI, C1orf162, C3AR1, C6orf163, C8orf44, CALR, CAMKK2,
CAT, CATSPER2, CCDC169, CCDC28A, CCDC34, CCDC43, CCR6, CCT8L2, CD244, CD300LF, CD33, CD69, CDKAL1, CEACAM4, CEBPA, CEBPE, CELA1, CEP57L1, CISH, CLEC12A, CLEC4D, CLTCL1, CNPY3, COIL, COL23A1,
CSF3R, CST7, CTSG, CTSW, CXCR2, DCAF1, DENND3, DLX4, DYNLT5, EFCAB12, EFTUD2, EIF3A, ELANE, EPCIP-AS1, ERVFRD-1, F13A1, FAM170B, FCAR, FCER1G, FPR2, GAPT, GBP5, GFI1, GGT5, GJA3,
GPR183, GRB2, GRIK5, HBS1L, HCK, HELZ, HESX1, HRH4, HSH2D, IKZF4, IL17RA, IPCEF1, IRAK3, ITGAM, JRK, KCNAB2, KCNQ5, KIRREL2, KLRG1, LAIR1, LATS1, LGALS12, LILRA2, LINC00515, LOC100129195,
LOC100505702, LOC100505875, LOC100506882, LOC100507462, LOC283547, LOC728606, LPO, LRP3, LY6G5B, LYST, MAD1L1, MAN2A2, MAP3K7, MAPK14, MATK, MCEMP1, MDN1, MED23, METTL14, MGC12916, MIR646HG, MLC1, MNDA, MPO, MS4A3,
MTO1, MYO1F, N4BP2L1, NFAM1, NFE2, NFYA, NLRC4, NME8, NOD1, NOD2, NUFIP2, P2RY2, P4HB, PHF3, PIK3CG, PIM1, PIWIL4, PLCB2, PLEK, PLPPR3, PNRC1, PRAM1, PRG2, PROK2, PRP4K,
PRTN3, PSTPIP1, PXK, QTGAL, RASSF4, RETN, RGS18, RNASE2, RNASE3, RNF8, RNGTT, ROPN1L, RREB1, RXRB, SCARNA17, SCARNA2, SEC63, SELPLG, SERPINB10, SIGLEC5, SIRPB1, SIRPB2, SLC19A1, SLC22A16, SLC26A8,
SLC28A3, SLC2A5, SLCO4C1, SMIM8, SNAI3, SPI1, SPN, SREK1IP1, SUCNR1, SYCP2L, SYNCRIP, TAF8, TAS2R4, TBC1D22B, TBXAS1, TFEC, TIPE2, TMEM217, TMEM242, TMEM272, TMEM87A, TNFRSF1B, TNFSF13B, TRERF1, TRPC2,
UBR2, WT1-AS, ZBTB16, ZDHHC6, ZKSCAN3, ZKSCAN4, ZKSCAN8, ZNF155, ZNF169, ZNF22-AS1, ZNF224, ZNF233, ZNF660, ZNF749, ZNF814, ZNF830, ZNF852, ZSCAN12

Gene set: EM2 HAEMATOPOIETIC AND LYMPHOID TISSUE
